# congenital disorder of glycosylation Ih

Organism: Xenopus laevis
Source: Alliance of Genome Resources disease annotations
Evidence codes: IEA electronic annotation

A congenital disorder of glycosylation I that is characterized by gastrointestinal symptoms (diarrhea, vomiting, feeding problems with failure to thrive, protein-losing enteropathy), edema and ascites (including hydrops fetalis), hepatomegaly, renal tubulopathy, coagulation anomalies due to thrombocytopenia, brain involvement (psychomotor delay, seizures, ataxia), facial dysmorphism (low-set ears and retrognathia), pes equinovarus, and muscular hypotonia and has material basis in heterozygous mutation in the gene encoding dolichyl-P-glucose:Glc-1-Man-9-GlcNAc-2-PP-dolichyl-alpha-3-glucosyltransferase on chromosome 11q14.

Associated genes (1):
- alg8.S (ALG8, alpha-1,3-glucosyltransferase S homeolog): implicated via orthology, IEA based on ALG8 (Hsa)

Identifier: DOID:0080560
Synonyms: ALG8-CDG; ALG8 CONGENITAL DISORDER OF GLYCOSYLATION; CDG1H; CDG IH; CDGIH; congenital disorder of glycosylation 1h
Parent terms: is a congenital disorder of glycosylation type I; is a autosomal recessive disease
